late endosomal microautophagy
Homo sapiens, Gene Ontology annotations

The autophagy process by which cytosolic proteins targeted for degradation are tagged with a chaperone and are directly transferred into and degraded in a late endosomal compartment.

Identifier: GO:0061738
Parent terms: is a microautophagy
Aspect: biological process
Evidence codes: IEA electronic annotation; ISS sequence or structural similarity

Genes annotated directly (2):
- VPS4A (vacuolar protein sorting 4 homolog A): involved in, ISS (occurs in dendritic cell); IEA
- VPS4B (vacuolar protein sorting 4 homolog B): involved in, IEA
